# negative regulation of saliva secretion

Organism: Bos taurus
Source: Gene Ontology annotations
Aspect: biological process
Evidence codes: IEA electronic annotation

Any process that stops, prevents or reduces the frequency, rate or extent of saliva secretion.

Genes annotated directly (2):
- NEUROG1 (neurogenin 1): involved in, IEA
- TIFAB (TIFA inhibitor): involved in, IEA

Identifier: GO:1905747
Synonyms: down regulation of saliva secretion; down regulation of salivation; down-regulation of saliva secretion; down-regulation of salivation; downregulation of saliva secretion; downregulation of salivation
Parent terms: is a regulation of saliva secretion; is a negative regulation of secretion; is a negative regulation of digestive system process
Regulates: negatively regulates saliva secretion
